basolateral plasma membrane (GO:0016323) (part 1 of 2)
Homo sapiens, miEAA, GO Annotations indirect mature

microRNAs (1738):
hsa-miR-586, hsa-miR-877-3p, hsa-miR-744-5p, hsa-miR-4697-5p, hsa-miR-6796-5p, hsa-miR-7853-5p, hsa-miR-4324, hsa-miR-548x-3p, hsa-miR-3915, hsa-miR-5094, hsa-miR-6511b-3p, hsa-miR-5697, hsa-miR-3614-3p, hsa-miR-6873-3p, hsa-miR-4315, hsa-miR-5591-5p, hsa-miR-4423-5p, hsa-miR-6721-5p, hsa-miR-8073, hsa-miR-223-5p, hsa-miR-6895-5p, hsa-miR-4789-5p, hsa-miR-4320, hsa-miR-3178, hsa-miR-150-5p,
hsa-miR-4693-3p, hsa-miR-34a-3p, hsa-miR-3165, hsa-let-7g-3p, hsa-miR-4519, hsa-miR-4655-5p, hsa-miR-6851-3p, hsa-miR-361-3p, hsa-miR-6803-5p, hsa-miR-519c-3p, hsa-miR-378j, hsa-miR-5693, hsa-miR-4273, hsa-miR-4755-5p, hsa-miR-4268, hsa-miR-6875-3p, hsa-miR-4279, hsa-miR-6878-5p, hsa-miR-6728-3p, hsa-miR-5680, hsa-miR-449c-5p, hsa-miR-125b-5p, hsa-miR-24-1-5p, hsa-miR-1976, hsa-miR-3150b-3p,
hsa-miR-3155b, hsa-miR-125a-5p, hsa-miR-377-3p, hsa-miR-1323, hsa-miR-8062, hsa-miR-205-5p, hsa-miR-4761-5p, hsa-miR-30d-5p, hsa-miR-4668-5p, hsa-miR-29c-3p, hsa-miR-371a-5p, hsa-miR-6780a-3p, hsa-miR-6719-3p, hsa-miR-5089-5p, hsa-miR-4299, hsa-miR-3650, hsa-miR-1307-3p, hsa-miR-4795-3p, hsa-miR-497-5p, hsa-miR-7107-5p, hsa-miR-450b-5p, hsa-miR-885-5p, hsa-miR-449a, hsa-miR-2276-3p, hsa-miR-618,
hsa-miR-4774-3p, hsa-miR-3127-3p, hsa-miR-93-5p, hsa-miR-7845-5p, hsa-miR-4418, hsa-miR-548bb-3p, hsa-miR-3190-3p, hsa-miR-510-3p, hsa-miR-6807-3p, hsa-miR-3942-5p, hsa-miR-483-3p, hsa-miR-937-5p, hsa-miR-875-3p, hsa-miR-4666a-3p, hsa-miR-3668, hsa-miR-5196-3p, hsa-miR-6513-5p, hsa-miR-134-3p, hsa-miR-3622b-5p, hsa-miR-548ai, hsa-miR-6804-5p, hsa-miR-19b-1-5p, hsa-miR-4709-5p, hsa-miR-6814-5p, hsa-miR-6813-3p,
hsa-miR-6894-3p, hsa-miR-4724-5p, hsa-miR-676-5p, hsa-miR-6726-5p, hsa-miR-4689, hsa-miR-194-3p, hsa-miR-151a-5p, hsa-miR-548au-3p, hsa-miR-33a-3p, hsa-miR-6887-5p, hsa-miR-183-5p, hsa-miR-1913, hsa-miR-6724-5p, hsa-miR-6744-3p, hsa-miR-2277-3p, hsa-miR-211-3p, hsa-miR-204-3p, hsa-miR-520c-3p, hsa-miR-4747-3p, hsa-miR-1911-3p, hsa-miR-3160-5p, hsa-miR-548aj-3p, hsa-miR-635, hsa-miR-146a-3p, hsa-miR-4501,
hsa-miR-874-3p, hsa-miR-548o-3p, hsa-miR-181d-3p, hsa-miR-4776-3p, hsa-miR-1238-3p, hsa-miR-6882-3p, hsa-miR-4286, hsa-miR-6085, hsa-miR-4703-3p, hsa-miR-522-5p, hsa-miR-940, hsa-miR-6789-3p, hsa-miR-6832-3p, hsa-miR-8052, hsa-miR-4451, hsa-miR-942-5p, hsa-miR-655-5p, hsa-miR-27a-5p, hsa-miR-548k, hsa-miR-24-2-5p, hsa-miR-532-3p, hsa-miR-425-5p, hsa-miR-574-5p, hsa-miR-892c-5p, hsa-miR-6871-3p,
hsa-miR-3689b-3p, hsa-miR-6510-5p, hsa-miR-6131, hsa-miR-769-5p, hsa-miR-548e-5p, hsa-miR-2909, hsa-miR-142-3p, hsa-miR-548aq-5p, hsa-miR-543, hsa-miR-335-3p, hsa-miR-4524b-3p, hsa-miR-548aq-3p, hsa-miR-92a-3p, hsa-miR-3074-5p, hsa-miR-149-3p, hsa-miR-6740-3p, hsa-miR-4717-3p, hsa-miR-4303, hsa-miR-508-5p, hsa-miR-4254, hsa-miR-4731-5p, hsa-miR-4255, hsa-miR-6755-5p, hsa-miR-205-3p, hsa-miR-5787,
hsa-miR-6824-5p, hsa-miR-4503, hsa-miR-513c-3p, hsa-miR-6761-5p, hsa-miR-6845-3p, hsa-miR-6499-5p, hsa-miR-641, hsa-miR-4777-5p, hsa-miR-6887-3p, hsa-miR-203b-3p, hsa-miR-548ab, hsa-miR-6516-3p, hsa-miR-6744-5p, hsa-miR-300, hsa-miR-3139, hsa-miR-769-3p, hsa-miR-621, hsa-miR-6847-5p, hsa-miR-6741-3p, hsa-miR-4652-3p, hsa-miR-4500, hsa-miR-4762-5p, hsa-miR-3940-5p, hsa-miR-6081, hsa-miR-4758-5p,
hsa-miR-6820-5p, hsa-miR-202-5p, hsa-miR-6748-5p, hsa-miR-6742-5p, hsa-miR-4709-3p, hsa-miR-1301-3p, hsa-miR-512-3p, hsa-miR-4421, hsa-miR-550a-5p, hsa-miR-761, hsa-miR-3196, hsa-miR-432-5p, hsa-miR-3689b-5p, hsa-miR-2355-3p, hsa-miR-4639-3p, hsa-miR-181a-2-3p, hsa-miR-4728-5p, hsa-miR-874-5p, hsa-miR-34c-3p, hsa-miR-1321, hsa-miR-5588-3p, hsa-miR-1264, hsa-miR-4502, hsa-miR-3680-3p, hsa-miR-222-5p,
hsa-let-7b-3p, hsa-miR-5586-3p, hsa-miR-3150a-3p, hsa-miR-3616-3p, hsa-miR-4478, hsa-miR-8071, hsa-miR-18a-5p, hsa-miR-3166, hsa-miR-216a-5p, hsa-miR-4698, hsa-miR-6869-5p, hsa-miR-598-5p, hsa-miR-6776-5p, hsa-miR-4685-3p, hsa-miR-520b-3p, hsa-miR-6891-3p, hsa-miR-873-3p, hsa-miR-5192, hsa-miR-195-5p, hsa-miR-3677-5p, hsa-miR-4793-5p, hsa-miR-583, hsa-miR-493-5p, hsa-miR-8485, hsa-miR-1251-3p,
hsa-miR-26b-3p, hsa-miR-548ap-3p, hsa-miR-24-3p, hsa-miR-27b-3p, hsa-miR-8081, hsa-miR-338-5p, hsa-miR-3193, hsa-miR-5006-3p, hsa-miR-1972, hsa-miR-4327, hsa-miR-6889-3p, hsa-miR-519b-3p, hsa-miR-4313, hsa-miR-7152-3p, hsa-miR-200b-3p, hsa-miR-4782-3p, hsa-miR-4441, hsa-miR-6511a-5p, hsa-miR-1227-5p, hsa-miR-3183, hsa-miR-7162-5p, hsa-let-7g-5p, hsa-miR-224-5p, hsa-miR-890, hsa-miR-3973,
hsa-miR-4661-5p, hsa-miR-4801, hsa-miR-1270, hsa-miR-6867-5p, hsa-miR-6757-5p, hsa-miR-6771-5p, hsa-miR-3185, hsa-miR-338-3p, hsa-miR-1292-5p, hsa-miR-128-1-5p, hsa-miR-1180-3p, hsa-miR-200a-3p, hsa-miR-6805-5p, hsa-miR-320c, hsa-miR-6743-5p, hsa-miR-513a-5p, hsa-miR-6504-3p, hsa-miR-26b-5p, hsa-miR-6732-3p, hsa-miR-4722-5p, hsa-miR-4455, hsa-miR-520g-3p, hsa-miR-4716-3p, hsa-miR-3934-3p, hsa-miR-616-5p,
hsa-miR-6794-3p, hsa-miR-6788-5p, hsa-miR-545-5p, hsa-miR-4264, hsa-miR-484, hsa-miR-3180-3p, hsa-miR-4746-3p, hsa-miR-4277, hsa-miR-8082, hsa-miR-5008-3p, hsa-miR-6515-5p, hsa-miR-6768-3p, hsa-let-7a-3p, hsa-miR-6885-5p, hsa-miR-4283, hsa-miR-30a-5p, hsa-miR-3913-5p, hsa-miR-7109-3p, hsa-miR-1255b-5p, hsa-miR-548ad-5p, hsa-miR-3606-3p, hsa-miR-3689e, hsa-miR-190a-3p, hsa-miR-2113, hsa-miR-8060,
hsa-miR-519d-3p, hsa-miR-506-5p, hsa-miR-4640-5p, hsa-miR-6780b-5p, hsa-miR-6883-3p, hsa-miR-518a-5p, hsa-miR-4433b-3p, hsa-miR-616-3p, hsa-miR-3927-3p, hsa-miR-6815-3p, hsa-miR-3689a-5p, hsa-miR-6825-5p, hsa-miR-6829-5p, hsa-miR-6088, hsa-miR-6795-5p, hsa-miR-8076, hsa-miR-3612, hsa-miR-520d-3p, hsa-miR-4474-3p, hsa-miR-3163, hsa-miR-4492, hsa-miR-4428, hsa-miR-1285-3p, hsa-miR-548ay-5p, hsa-let-7f-1-3p,
hsa-miR-4679, hsa-miR-6859-5p, hsa-miR-6818-3p, hsa-miR-449b-5p, hsa-miR-5007-3p, hsa-miR-3911, hsa-miR-2115-3p, hsa-miR-6886-5p, hsa-miR-5001-5p, hsa-miR-3609, hsa-miR-5001-3p, hsa-miR-6086, hsa-miR-4797-5p, hsa-miR-6811-3p, hsa-miR-6753-5p, hsa-miR-6884-5p, hsa-miR-3156-3p, hsa-miR-133a-3p, hsa-miR-182-3p, hsa-miR-6770-5p, hsa-miR-6791-5p, hsa-miR-7850-5p, hsa-miR-3153, hsa-miR-548bb-5p, hsa-miR-6734-3p,
hsa-miR-3130-3p, hsa-miR-4715-5p, hsa-miR-6758-3p, hsa-miR-1249-5p, hsa-miR-3529-5p, hsa-miR-5586-5p, hsa-miR-4722-3p, hsa-miR-1538, hsa-miR-421, hsa-miR-191-5p, hsa-miR-429, hsa-miR-136-5p, hsa-miR-6844, hsa-miR-4434, hsa-miR-6751-5p, hsa-miR-96-5p, hsa-miR-33a-5p, hsa-miR-3175, hsa-miR-6797-5p, hsa-miR-520h, hsa-miR-548h-3p, hsa-miR-4307, hsa-miR-4665-5p, hsa-miR-2861, hsa-miR-6730-3p,
hsa-miR-3155a, hsa-miR-4794, hsa-miR-1272, hsa-miR-762, hsa-miR-514a-3p, hsa-miR-548ah-5p, hsa-miR-1265, hsa-miR-486-3p, hsa-miR-6742-3p, hsa-miR-3177-5p, hsa-miR-18a-3p, hsa-miR-372-3p, hsa-miR-7852-3p, hsa-miR-8087, hsa-miR-330-5p, hsa-miR-4632-5p, hsa-miR-4768-5p, hsa-miR-4445-3p, hsa-miR-6512-3p, hsa-miR-199b-5p, hsa-miR-6848-3p, hsa-miR-4639-5p, hsa-miR-1304-3p, hsa-miR-4733-3p, hsa-miR-7151-3p,
hsa-miR-4694-3p, hsa-miR-6511b-5p, hsa-miR-7158-3p, hsa-miR-1-5p, hsa-miR-6807-5p, hsa-miR-6126, hsa-miR-4635, hsa-miR-1227-3p, hsa-miR-214-5p, hsa-miR-5691, hsa-miR-151a-3p, hsa-miR-4688, hsa-miR-6846-3p, hsa-miR-520g-5p, hsa-miR-302f, hsa-miR-1234-3p, hsa-miR-548av-3p, hsa-miR-548as-5p, hsa-miR-92b-3p, hsa-miR-504-5p, hsa-miR-4493, hsa-miR-5004-3p, hsa-miR-3136-3p, hsa-miR-1322, hsa-miR-219b-5p,
hsa-miR-7154-5p, hsa-miR-3665, hsa-miR-629-3p, hsa-miR-4526, hsa-miR-4753-3p, hsa-miR-1296-5p, hsa-miR-4448, hsa-miR-3162-3p, hsa-miR-3689c, hsa-miR-6780a-5p, hsa-miR-1281, hsa-miR-299-5p, hsa-miR-1283, hsa-miR-4799-5p, hsa-miR-1294, hsa-miR-6840-3p, hsa-miR-186-5p, hsa-miR-4802-5p, hsa-miR-2682-3p, hsa-miR-1304-5p, hsa-miR-1236-3p, hsa-miR-548i, hsa-miR-23c, hsa-miR-4704-3p, hsa-miR-3189-3p,
hsa-miR-4531, hsa-miR-4644, hsa-miR-5582-3p, hsa-miR-1205, hsa-miR-6722-5p, hsa-miR-3938, hsa-miR-186-3p, hsa-miR-3661, hsa-miR-6818-5p, hsa-miR-548am-3p, hsa-miR-28-5p, hsa-miR-3660, hsa-miR-1226-5p, hsa-miR-5194, hsa-miR-6720-3p, hsa-miR-6739-3p, hsa-miR-133a-5p, hsa-miR-6776-3p, hsa-miR-4740-3p, hsa-miR-6828-5p, hsa-miR-127-3p, hsa-miR-1290, hsa-miR-4294, hsa-miR-4488, hsa-miR-6805-3p,
hsa-miR-192-3p, hsa-miR-4713-5p, hsa-miR-8053, hsa-miR-548h-5p, hsa-miR-4684-5p, hsa-miR-1268a, hsa-miR-4687-5p, hsa-miR-653-3p, hsa-miR-451b, hsa-miR-6864-5p, hsa-miR-154-5p, hsa-miR-5684, hsa-miR-10a-5p, hsa-miR-1185-1-3p, hsa-miR-140-5p, hsa-miR-10b-5p, hsa-miR-335-5p, hsa-miR-324-5p, hsa-miR-6839-5p, hsa-let-7a-2-3p, hsa-miR-6083, hsa-miR-181c-5p, hsa-miR-660-3p, hsa-miR-6502-3p, hsa-miR-3671,
hsa-miR-221-3p, hsa-miR-651-3p, hsa-miR-592, hsa-miR-6858-5p, hsa-miR-125b-2-3p, hsa-miR-449b-3p, hsa-miR-6728-5p, hsa-miR-619-5p, hsa-miR-3924, hsa-miR-6774-5p, hsa-miR-4793-3p, hsa-miR-182-5p, hsa-miR-4731-3p, hsa-miR-4780, hsa-miR-5689, hsa-miR-4697-3p, hsa-miR-1268b, hsa-miR-6738-3p, hsa-miR-1237-5p, hsa-miR-520f-3p, hsa-miR-7-1-3p, hsa-miR-4445-5p, hsa-miR-4662b, hsa-miR-8055, hsa-miR-1233-3p,
hsa-miR-6745, hsa-miR-6793-5p, hsa-miR-6842-5p, hsa-miR-604, hsa-miR-1910-3p, hsa-miR-6813-5p, hsa-miR-3619-5p, hsa-miR-374a-5p, hsa-miR-98-3p, hsa-miR-6832-5p, hsa-miR-518c-5p, hsa-miR-6784-5p, hsa-miR-1202, hsa-miR-548az-3p, hsa-miR-4758-3p, hsa-miR-567, hsa-miR-5187-3p, hsa-miR-149-5p, hsa-miR-4271, hsa-miR-23a-3p, hsa-miR-412-3p, hsa-miR-4465, hsa-miR-550a-3-5p, hsa-miR-5093, hsa-miR-2114-3p,
hsa-miR-3151-5p, hsa-miR-3689d, hsa-miR-545-3p, hsa-miR-4647, hsa-miR-708-5p, hsa-miR-642b-3p, hsa-miR-29b-3p, hsa-miR-106a-3p, hsa-miR-6074, hsa-miR-612, hsa-miR-579-3p, hsa-miR-363-3p, hsa-miR-4715-3p, hsa-miR-653-5p, hsa-miR-152-5p, hsa-miR-1199-3p, hsa-miR-329-3p, hsa-miR-4675, hsa-miR-8064, hsa-miR-588, hsa-miR-5585-3p, hsa-miR-4733-5p, hsa-miR-627-5p, hsa-miR-4291, hsa-miR-1297,
hsa-miR-625-5p, hsa-miR-4454, hsa-miR-7847-3p, hsa-miR-505-3p, hsa-miR-103a-3p, hsa-miR-331-3p, hsa-miR-196b-5p, hsa-miR-4517, hsa-miR-6853-5p, hsa-miR-6875-5p, hsa-miR-4252, hsa-miR-6879-5p, hsa-miR-4772-3p, hsa-miR-509-5p, hsa-miR-527, hsa-miR-885-3p, hsa-miR-4317, hsa-miR-518d-5p, hsa-miR-6840-5p, hsa-miR-1276, hsa-miR-4683, hsa-miR-6829-3p, hsa-miR-4473, hsa-miR-6877-3p, hsa-miR-3118,
hsa-miR-6792-3p, hsa-miR-324-3p, hsa-miR-127-5p, hsa-miR-198, hsa-miR-183-3p, hsa-miR-383-3p, hsa-miR-548ap-5p, hsa-miR-939-5p, hsa-miR-130a-3p, hsa-miR-3120-3p, hsa-miR-181a-5p, hsa-miR-3688-3p, hsa-miR-6836-5p, hsa-miR-1-3p, hsa-miR-7108-5p, hsa-miR-6077, hsa-miR-873-5p, hsa-miR-6883-5p, hsa-miR-126-3p, hsa-miR-4259, hsa-miR-4311, hsa-miR-513b-3p, hsa-miR-541-3p, hsa-miR-4786-5p, hsa-miR-377-5p,
hsa-miR-5193, hsa-miR-4691-3p, hsa-miR-5002-5p, hsa-miR-4479, hsa-miR-548an, hsa-miR-6779-5p, hsa-miR-4433a-5p, hsa-miR-4739, hsa-miR-558, hsa-miR-6846-5p, hsa-miR-4730, hsa-miR-4533, hsa-miR-3184-3p, hsa-miR-6835-5p, hsa-miR-146b-3p, hsa-miR-877-5p, hsa-miR-6787-3p, hsa-miR-1275, hsa-miR-187-5p, hsa-miR-3913-3p, hsa-miR-188-3p, hsa-miR-3688-5p, hsa-miR-34a-5p, hsa-miR-523-5p, hsa-miR-323b-5p,
hsa-miR-3121-3p, hsa-miR-6872-3p, hsa-miR-6839-3p, hsa-miR-372-5p, hsa-miR-204-5p, hsa-miR-6827-3p, hsa-miR-4768-3p, hsa-miR-3121-5p, hsa-miR-6072, hsa-miR-376c-3p, hsa-miR-454-3p, hsa-miR-301a-5p, hsa-miR-6733-5p, hsa-let-7b-5p, hsa-miR-548l, hsa-miR-6129, hsa-miR-6781-5p, hsa-miR-3148, hsa-miR-654-5p, hsa-miR-765, hsa-miR-139-3p, hsa-miR-4802-3p, hsa-miR-644a, hsa-miR-7160-5p, hsa-miR-6511a-3p,
hsa-miR-548ay-3p, hsa-miR-199a-5p, hsa-miR-302b-5p, hsa-miR-4475, hsa-miR-8089, hsa-miR-663b, hsa-miR-6090, hsa-miR-6737-3p, hsa-miR-184, hsa-miR-548t-3p, hsa-miR-20a-3p, hsa-miR-2117, hsa-miR-1468-3p, hsa-miR-3622a-3p, hsa-miR-6766-5p, hsa-miR-6079, hsa-miR-7110-3p, hsa-miR-1252-3p, hsa-miR-450a-1-3p, hsa-miR-6878-3p, hsa-miR-3613-3p, hsa-miR-490-3p, hsa-miR-193b-3p, hsa-miR-4490, hsa-miR-6722-3p,
hsa-miR-7515, hsa-miR-370-3p, hsa-miR-3192-5p, hsa-miR-3942-3p, hsa-miR-5195-5p, hsa-miR-3910, hsa-miR-4281, hsa-miR-4711-5p, hsa-miR-7843-3p, hsa-miR-7111-3p, hsa-miR-650, hsa-miR-4489, hsa-miR-598-3p, hsa-miR-6738-5p, hsa-miR-1296-3p, hsa-miR-3126-5p, hsa-miR-4328, hsa-miR-1271-3p, hsa-miR-6756-5p, hsa-miR-5701, hsa-miR-591, hsa-miR-6852-5p, hsa-miR-4258, hsa-miR-30b-3p, hsa-miR-22-3p,
hsa-miR-548q, hsa-miR-610, hsa-miR-6821-3p, hsa-miR-548ac, hsa-miR-5003-3p, hsa-miR-7161-5p, hsa-miR-431-5p, hsa-miR-1250-3p, hsa-miR-3154, hsa-miR-5006-5p, hsa-miR-17-5p, hsa-miR-1279, hsa-miR-4278, hsa-miR-320b, hsa-miR-4756-3p, hsa-miR-4662a-3p, hsa-miR-6746-5p, hsa-miR-1185-2-3p, hsa-miR-384, hsa-miR-5197-3p, hsa-miR-200c-3p, hsa-miR-4471, hsa-miR-513a-3p, hsa-miR-562, hsa-miR-3943,
hsa-miR-7703, hsa-miR-342-3p, hsa-miR-455-3p, hsa-miR-142-5p, hsa-miR-4446-5p, hsa-miR-4726-3p, hsa-miR-296-5p, hsa-miR-511-3p, hsa-miR-3127-5p, hsa-miR-4285, hsa-miR-1255a, hsa-miR-548au-5p, hsa-miR-6817-5p, hsa-miR-542-5p, hsa-miR-676-3p, hsa-miR-6781-3p, hsa-miR-548t-5p, hsa-miR-6764-3p, hsa-miR-6128, hsa-miR-15a-5p, hsa-miR-3152-3p, hsa-miR-4710, hsa-miR-1253, hsa-miR-1257, hsa-miR-766-5p,
hsa-miR-548j-3p, hsa-miR-503-3p, hsa-miR-5700, hsa-miR-6730-5p, hsa-miR-6877-5p, hsa-miR-9-5p, hsa-miR-4708-3p, hsa-miR-3678-3p, hsa-miR-5191, hsa-miR-519a-5p, hsa-miR-4499, hsa-miR-146b-5p, hsa-miR-328-5p, hsa-miR-499a-3p, hsa-miR-4422, hsa-miR-4771, hsa-miR-30c-5p, hsa-miR-3646, hsa-miR-340-5p, hsa-miR-3124-3p, hsa-miR-29b-2-5p, hsa-miR-6838-5p, hsa-miR-1277-5p, hsa-miR-6787-5p, hsa-miR-3689f,
hsa-miR-1243, hsa-miR-2276-5p, hsa-miR-1262, hsa-miR-6512-5p, hsa-miR-8072, hsa-miR-636, hsa-miR-6892-5p, hsa-miR-486-5p, hsa-miR-5187-5p, hsa-miR-3145-3p, hsa-miR-3140-5p, hsa-miR-27a-3p, hsa-miR-25-3p, hsa-miR-1285-5p, hsa-miR-1295b-3p, hsa-miR-4763-5p, hsa-miR-4300, hsa-miR-301b-5p, hsa-miR-3714, hsa-miR-339-5p, hsa-miR-1914-3p, hsa-miR-4487, hsa-miR-670-3p, hsa-miR-216b-3p, hsa-miR-3972,
hsa-miR-302d-3p, hsa-miR-4642, hsa-miR-613, hsa-miR-130b-5p, hsa-miR-379-5p, hsa-miR-433-5p, hsa-miR-7155-5p, hsa-miR-3978, hsa-miR-6889-5p, hsa-miR-544a, hsa-miR-590-3p, hsa-miR-138-1-3p, hsa-miR-423-5p, hsa-miR-3974, hsa-miR-551b-5p, hsa-miR-548u, hsa-miR-365a-5p, hsa-miR-564, hsa-miR-6821-5p, hsa-miR-212-5p, hsa-miR-4729, hsa-miR-423-3p, hsa-miR-4769-3p, hsa-miR-155-3p, hsa-miR-620
